FICUS syndrome
Danio rerio, Alliance of Genome Resources disease annotations

An autosomal recessive intellectual developmental disorder characterized by dysmorphic facial features, impaired intellectual development, and multisystem features including cardiovascular, urogenital, skeletal, gastrointestinal, and ophthalmologic abnormalities that has material basis in homozygous mutation in the LSM1 gene on chromosome 8p11.

Identifier: DOID:0070793
Synonyms: facial dysmorphism, impaired intellectual development, and cardiac, urogenital, and skeletal anomalies; FICUS
Parent terms: is a autosomal recessive intellectual developmental disorder; is a bone development disease; is a heart disease; is a Facies; is a Urogenital Abnormalities
Evidence codes: IEA electronic annotation

Associated genes (1):
- lsm1 (LSM1, U6 small nuclear RNA associated): implicated via orthology, IEA based on LSM1 (Hsa)
